Organism: Saccharomyces cerevisiae S288C
Source: Saccharomyces Genome Database phenotype annotations

Genes whose perturbation gives this phenotype (67):
- ADK1 (adenylate kinase ADK1): null, systematic mutation set PMID:27693354
- ARG56 (bifunctional acetylglutamate kinase/N-acetyl-gamma-glutamyl-phosphate reductase): reduction of function, classical genetics, 4.1-fold increase in levels of proline PMID:32805427; reduction of function, classical genetics PMID:35543513
- AVT1 (Avt1p): null, systematic mutation set PMID:27693354
- AVT3 (Avt3p): null, systematic mutation set PMID:27693354
- BNA2 (dioxygenase BNA2): null, systematic mutation set PMID:27693354
- BRE1 (E3 ubiquitin-protein ligase BRE1): null, systematic mutation set PMID:27693354
- CCZ1 (Ccz1p): null, systematic mutation set PMID:27693354
- CLC1 (clathrin light chain CLC1): null, systematic mutation set PMID:27693354
- ELO2 (fatty acid elongase ELO2): null, systematic mutation set PMID:27693354
- FAB1 (1-phosphatidylinositol-3-phosphate 5-kinase): null, systematic mutation set PMID:27693354
- GCR2 (Gcr2p): null, systematic mutation set PMID:27693354
- GCV1 (glycine decarboxylase subunit T): null, systematic mutation set PMID:27693354
- GLN3 (nitrogen-responsive transcriptional regulator GLN3): null, systematic mutation set PMID:27693354
- GPD2 (glycerol-3-phosphate dehydrogenase (NAD(+)) GPD2): null, systematic mutation set PMID:27693354
- GUP1 (O-acyltransferase): null, systematic mutation set PMID:27693354
- GYP1 (GTPase-activating protein GYP1): null, systematic mutation set PMID:27693354
- KRE6 (beta-glucan synthesis-associated protein KRE6): null, systematic mutation set PMID:27693354
- LSM1 (Lsm1p): null, systematic mutation set PMID:27693354
- LST4 (Lst4p): null, systematic mutation set PMID:27693354
- LST7 (Lst7p): null, systematic mutation set PMID:27693354
- MCH5 (riboflavin transporter): null, systematic mutation set PMID:27693354
- MEH1 (Meh1p): null, systematic mutation set PMID:27693354
- MON1 (guanine nucleotide exchange factor MON1): null, systematic mutation set PMID:27693354
- NBP2 (adaptor protein NBP2): null, systematic mutation set PMID:27693354
- NPR1 (serine/threonine protein kinase NPR1): null, systematic mutation set PMID:27693354
- NUP133 (Nup133p): null, systematic mutation set PMID:27693354
- OPT2 (Opt2p): null, systematic mutation set PMID:27693354
- PEP8 (retromer subunit PEP8): null, systematic mutation set PMID:27693354
- PKR1 (Pkr1p): null, systematic mutation set PMID:27693354
- PRO1 (glutamate 5-kinase): null, classical genetics PMID:27442630; activation, homozygous diploid, 2-fold higher intracellular proline levels PMID:27672730; activation, homozygous diploid, 4-fold higher intracellular proline levels PMID:27672730; 3 more
- PUT1 (proline dehydrogenase): null, classical genetics, SD | proline (0.1%), 17-22 fold increase in proline levels in cells treated with 0.1% proline, while there is no detectab PMID:10689174; reduction of function, classical genetics, proline levels are ~ 2% of dry weight in the mutant but undetectable in wt cells PMID:10689174; null, classical genetics PMID:16751508; 2 more
- PUT3 (Put3p): null, classical genetics PMID:34442729
- RAV1 (Rav1p): null, systematic mutation set PMID:27693354
- REG1 (protein phosphatase regulator REG1): null, systematic mutation set PMID:27693354
- RIC1 (Ric1p): null, systematic mutation set PMID:27693354
- RRD1 (peptidylprolyl isomerase RRD1): null, systematic mutation set PMID:27693354
- SAP155 (Sap155p): null, systematic mutation set PMID:27693354
- SLM4 (Slm4p): null, systematic mutation set PMID:27693354
- SNX4 (Snx4p): null, systematic mutation set PMID:27693354
- SRB8 (Srb8p): null, systematic mutation set PMID:27693354
- TIM8 (protein transporter TIM8): null, systematic mutation set PMID:27693354
- TLG2 (t-SNARE syntaxin TLG2): null, systematic mutation set PMID:27693354
- TMN3 (Tmn3p): null, systematic mutation set PMID:27693354
- VAM3 (SNAP receptor VAM3): null, systematic mutation set PMID:27693354
- VAM7 (Vam7p): null, systematic mutation set PMID:27693354
- VIK1 (Vik1p): null, systematic mutation set PMID:27693354
- VPH1 (H(+)-transporting V0 sector ATPase subunit a): null, systematic mutation set PMID:27693354
- VPS20 (ESCRT-III subunit protein VPS20): null, systematic mutation set PMID:27693354
- VPS25 (ESCRT-II subunit protein VPS25): null, systematic mutation set PMID:27693354
- VPS3 (CORVET complex subunit VPS3): null, systematic mutation set PMID:27693354
- VPS35 (retromer subunit VPS35): null, systematic mutation set PMID:27693354
- VPS51 (Vps51p): null, systematic mutation set PMID:27693354
- VPS52 (Vps52p): null, systematic mutation set PMID:27693354
- VPS61 (Dubious open reading frame; unlikely to encode a functional protein, based on available experimental and comparative sequence data; not conserved in closely related Saccharomyces species; 4% of ORF overlaps the verified gene RGP1; deletion causes a vacuolar protein sorting defect): null, systematic mutation set PMID:27693354
- VPS63 (Vps63p): null, systematic mutation set PMID:27693354
- VPS69 (Dubious open reading frame; unlikely to encode a functional protein, based on available experimental and comparative sequence data; not conserved in closely related Saccharomyces species; 85% of ORF overlaps the verified gene SRP54; deletion causes a vacuolar protein sorting defect): null, systematic mutation set PMID:27693354
- VPS8 (CORVET complex membrane-binding subunit VPS8): null, systematic mutation set PMID:27693354
- VPS9 (guanine nucleotide exchange factor VPS9): null, systematic mutation set PMID:27693354
- YBR085C-A (uncharacterized protein): null, systematic mutation set PMID:27693354
- YDR524C-B (uncharacterized protein): null, systematic mutation set PMID:27693354
- YKL096C-B (uncharacterized protein): null, systematic mutation set PMID:27693354
- YKL147C: null, systematic mutation set PMID:27693354
- YML096W (putative asparagine synthase): null, systematic mutation set PMID:27693354
- YNL198C: null, systematic mutation set PMID:27693354
- YOL050C: null, systematic mutation set PMID:27693354
- YPL229W (uncharacterized protein): null, systematic mutation set PMID:27693354
- YPT7 (Rab family GTPase YPT7): null, systematic mutation set PMID:27693354

Phenotype: chemical compound accumulation: increased (proline)
Parent terms: is a chemical compound accumulation: increased
